Organism: Mus musculus
Source: Alliance of Genome Resources curated wild-type expression
Aspect: anatomical structure

Genes expressed here (13):
- Tgfbi (transforming growth factor, beta induced): (TS24, RNA in situ) PMID:10913330
- Itga9 (integrin alpha 9): (TS24, immunohistochemistry) PMID:22654117
- Meox2 (mesenchyme homeobox 2): (TS23, immunohistochemistry) PMID:9118475
- Mc1r (melanocortin 1 receptor): (TS25, RNA in situ) PMID:29316344
- Myocd (myocardin): (TS24, RNA in situ) PMID:12640126
- Tac1 (tachykinin 1): (TS28, immunohistochemistry) PMID:16142452; (TS27, immunohistochemistry) PMID:16142452
- Hmgn1 (high mobility group nucleosomal binding domain 1): (TS24, immunohistochemistry) PMID:16382150
- Sostdc1 (sclerostin domain containing 1): (TS28, knock-in reporter) PMID:23994639
- Thbs1 (thrombospondin 1): (TS24, RNA in situ) PMID:8400410
- Pdgfa (platelet derived growth factor, alpha): (TS28, knock-in reporter) PMID:25166724
- Braf (B-Raf proto-oncogene, serine/threonine kinase): (TS26, RNA in situ) PMID:28973166
- Kit (Kit proto-oncogene receptor tyrosine kinase): (TS28, immunohistochemistry) PMID:28454120
- Svep1 (sushi, von Willebrand factor type A, EGF and pentraxin domain containing 1): (TS24, immunohistochemistry) PMID:22654117

Further genes annotated to more specific terms (1):
Acta2

Structure: stomach muscularis externa
Identifier: EMAPA:36770
Parent terms: is a gut muscularis; part of stomach
Child terms with annotated genes: stomach pyloric region muscularis (1); stomach glandular region muscularis (1); stomach proventricular region muscularis (1)
